COPII-mediated vesicle transport
Homo sapiens, Enrichr library BioPlanet 2019

Set type: genes taking part in a curated pathway
Resource: https://tripod.nih.gov/bioplanet/

Genes (9):
PREB, SAR1B, SEC13, SEC23A, SEC24A, SEC24B, SEC24C, SEC24D, SEC31A
